# adenine salvage

Organism: Nakaseomyces glabratus CBS 138
Source: Gene Ontology annotations
Aspect: biological process
Evidence codes: IEA electronic annotation

Any process that generates adenine, 6-aminopurine, from derivatives of it without de novo synthesis.

Genes annotated directly (1):
- CAGL0J10494g: acts upstream of or within, IEA

Identifier: GO:0006168
Synonyms: adenine salvage pathway
Parent terms: is a purine nucleobase salvage; is a adenine biosynthetic process
